# HOXD4 (homeobox D4)

Organism: Homo sapiens
Source: ChEA3 tissue library, pancreas
Content: genes co-expressed with the factor in samples of this tissue

Co-expressed genes (300):
HOXD3, AC009336.19, SOX3, UNCX, DBX1, HES5, POU3F2, POU3F3, GSX2, NEUROD4, HOXD1, POU3F4, CRB2, NCAN, NEFL, FAM181A, RFX4, VANGL2, PAX3, SEMA5B, SLC6A5, DPYSL5, SOX1, LRRC4B, NHLH1,
FGFBP3, CNTN2, CAMKV, CNTFR, SOX2, NEUROG1, STMN4, CELSR2, MSI1, PCDH19, SALL1, TUBB2B, HOXC4, IGDCC3, NRARP, GFRA1, HOXA4, RP11-325K19.6, ADGRB2, SCRT2, LBX1, AC138647.1, MPPED1, RP11-216N14.5, PHF21B,
ZMYM3, SOX21, HOXC5, SDK2, OR5M3, HOXB1, C2orf69P3, TLX3, CDKN1C, RCOR2, SLIT1, MARCKS, FAM171A2, NELL2, CPZ, BRSK1, ELFN1, HS6ST2, NDNF, IGF2, IGFBP2, OTP, MEGF10, LLGL1, RHBDL3,
FAM131B, HOXA5, RP11-364B14.3, PTPRS, AUTS2, GPC4, SP8, LHX5, BCAM, GPR50, SAT1, ZIC1, MEX3B, NHLH2, WSB1, IRF2BPL, RP11-815I9.3, NES, CBARP, IER2, CACNG7, FNDC5, HES4, C2CD4C, P2RX3,
SPSB4, TFAP2B, LRCH2, GFRA3, HOXB2, FRZB, GPM6B, ROBO3, RPRM, TTYH1, NRXN3, DMRT3, HAPLN2, GOLGA2P10, MOXD1, HOXA1, GDF3, RNF44, FOXB1, CARTPT, WDR86, TXNIP, GPC2, APC2, RP11-179G8.1,
PRR5-ARHGAP8, LRAT, RP11-344E13.1, PTPRZ1, GRIN3B, CADM3, GAREM2, SETD5, EGR1, TMEM178A, MAF, SOX11, HES6, IGDCC4, DOT1L, F8A2, CRABP1, FTH1P19, NOTCH1, NLGN2, BOC, HOXB4, CBLIF, NR2F6, LRRN1,
EFS, IER5L, NFRKB, IFT140, FZD9, DCX, KLF2P1, WNT6, TM9SF4, HES1, NPW, LRRC73, RP11-433A19.2, HOXB3, ZFP36L1, PBXIP1, CIMIP2B, DNM1P50, ARID3A, KDM6B, CASKIN1, GNG3, TTYH3, BTG2, HOXA3,
ATP1A3, FIGNL2, RBM46, CECR2, NKX1-1, ARK2C, FZD2, TMEM190, FGD1, EBF4, RP4-669L17.8, TLCD3B, MSL1, RP5-961K14.1, GTF2IP1, PLPPR3, RP11-580J4.1, PHOX2B, NEUROG2, GALNT16, P3H4, BRSK2, KLHL13, PPP1R2P4, PRRT2,
NINL, RP11-104C4.4, ASXL1, CCDC120, SBK1, MYCL, RAD1P2, TPRX1P1, PRKCG, PPP2R3B, SLITRK2, ISYNA1, TMEM47, CRISPLD1, PLP1, ZFHX4, SLC15A2, FAR2P1, CADM4, CCDC136, HIF3A, POFUT2, MKRN4P, MYCN, SHD,
QKI, AC096582.8, SLC35A2, PURG, PLD3, BMP3, MEIS3, B4GALNT4, PPP1R3B, GRHL3, BHLHE23, KCND1, OTUD5, RAP2C, PTCH1, VPS37D, CLIC5, HNRNPA0, ZNF775, ULK1, TRAV28, KCNH8, CYP4F27P, COL4A5, P2RX4,
SOX12, MAP3K19, EVX2, PROC, ZNF764, SERPINF1, DTX4, ARHGAP33, RP11-561C5.4, RARB, TTLL10, GSTA3, OVGP1, FAM219A, EMID1, LL22NC03-24A12.9, MAZ, MID1IP1, KCNT2, MAGED4, ADAMTS7, NR2F1, RP11-552E4.2, ADGRL3, STOX2,
CFAP77, ANKRD63, EP400, HIC2, DRC1, LCN9, HCFC1, FAR2P4, PRDM13, NPEPPS, NHLRC4, NOVA2, FREM2, NYNRIN, RBM20, PPP6R2P1, ANKRD13B, C17orf107, DLL1, SRRM2, NHSL3, PBX2, HSPA2, TMEFF1, TCF7L1
